Organism: Caenorhabditis elegans
Source: Alliance of Genome Resources curated wild-type expression

Genes expressed here (4):
- ceh-37 (Homeobox domain-containing protein;Homeobox protein ceh-37): (Nematoda Life Stage, in situ reporter) PMID:26024448
- egl-18 (Putative transcription factor egl-18): (Nematoda Life Stage, in situ reporter) PMID:11532911
- elt-6 (Transcription factor elt-6): (Nematoda Life Stage, in situ reporter) PMID:11532911
- hlh-2 (Helix-loop-helix protein hlh-2): (Nematoda Life Stage, immunohistochemistry) PMID:9187144

Structure: ABarpapp
embryonic cell
Identifier: WBbt:0006514
Parent terms: is a embryonic cell
